# HIF1A-AS4

Organism: Homo sapiens
Source: LncTarD

Positively regulated targets (1):
- SOX2 (SRY-box transcription factor 2): Cervical cancer, epithelial to mesenchymal transition(+);cell proliferation(+);cell migration(+);cell invasion(+); PMID 33243752
